StemCell_Giroux05_34genes
Homo sapiens, GeneSigDB

Table 1. Chemokine expression pattern by CD1d-unrestricted NKT cells - indicates < 3000 signal; +/-  3000 to 6000 signal; +  6000 to 10 000 signal; ++  10 000 to 15 000 signal; +++  > 15 000 signal; NI  not induced. Chemokines induced 1.5-fold or more were considered to be induced.

Tissue: Stem Cell
Study organism: Human
Platform: Custom cDNA Array
Source paper: PMID 15345586, Table11

Genes (31):
CCL1 CCL11 CCL13 CCL15 CCL16 CCL17 CCL18 CCL19 CCL2 CCL20 CCL22 CCL23 CCL24 CCL25 CCL26 CCL27 CCL28 CCL3 CCL4 CCL5 CCL7 CCL8 CX3CL1 CXCL1 CXCL11
CXCL12 CXCL13 CXCL5 CXCL6 CXCL9 XCL1
